# Skin Damage

Organism: Homo sapiens
Source: Harmonizome dataset DisGeNET Gene-Phenotype Associations
Set type: phenotype
Association: gene-phenotype associations curated from genetic association studies
Measurement: genetic association by data aggregation from genome-wide association and other genetic association studies

Genes (54):
- ACR (acrosin)
- AHR (aryl hydrocarbon receptor)
- AKR1B1 (aldo-keto reductase family 1 member B)
- ATM (ATM serine/threonine kinase)
- BLOC1S2 (biogenesis of lysosomal organelles complex 1 subunit 2)
- CASP3 (caspase 3)
- CAT (catalase)
- CCL5 (C-C motif chemokine ligand 5)
- CLEC4E (C-type lectin domain family 4 member E)
- CTNNB1 (catenin beta 1)
- CUL4A (cullin 4A)
- CXCL12 (C-X-C motif chemokine ligand 12)
- DECR1 (2,4-dienoyl-CoA reductase 1)
- DPP4 (dipeptidyl peptidase 4)
- EGFR (epidermal growth factor receptor)
- ELN (elastin)
- EREG (epiregulin)
- FDXR (ferredoxin reductase)
- FGF1 (fibroblast growth factor 1)
- GABPA (GA binding protein transcription factor subunit alpha)
- GCH1 (GTP cyclohydrolase 1)
- GCLC (glutamate-cysteine ligase catalytic subunit)
- GRP (gastrin releasing peptide)
- HMOX1 (heme oxygenase 1)
- HSD11B1 (hydroxysteroid 11-beta dehydrogenase 1)
- HSPB1 (heat shock protein family B (small) member 1)
- HSPB2 (heat shock protein family B (small) member 2)
- HSPB3 (heat shock protein family B (small) member 3)
- IDH2 (isocitrate dehydrogenase (NADP(+)) 2)
- IL1A (interleukin 1 alpha)
- IL1B (interleukin 1 beta)
- IL36RN (interleukin 36 receptor antagonist)
- IL6 (interleukin 6)
- LCN2 (lipocalin 2)
- LGALS3 (galectin 3)
- LOC105371045
- MBL2 (mannose binding lectin 2)
- MC1R (melanocortin 1 receptor)
- MMP9 (matrix metallopeptidase 9)
- NFE2L2 (NFE2 like bZIP transcription factor 2)
- PLG (plasminogen)
- POSTN (periostin)
- PRDX3 (peroxiredoxin 3)
- ROS1 (ROS proto-oncogene 1, receptor tyrosine kinase)
- RUNX2 (RUNX family transcription factor 2)
- SARS1 (seryl-tRNA synthetase 1)
- SARS2 (seryl-tRNA synthetase 2, mitochondrial)
- SMPD1 (sphingomyelin phosphodiesterase 1)
- TAT (tyrosine aminotransferase)
- THBS1 (thrombospondin 1)
- TIMP1 (TIMP metallopeptidase inhibitor 1)
- TNF (tumor necrosis factor)
- TP53 (tumor protein p53)
- UGCG (UDP-glucose ceramide glucosyltransferase)

Link: https://www.disgenet.org/browser/0/1/0/C0849640
